Abnormal platelet function
Homo sapiens, Enrichr library DisGeNET

Set type: genes associated with a disease
Resource: https://www.disgenet.org

Genes (15):
- KAT6B (lysine acetyltransferase 6B)
- MYH9 (myosin heavy chain 9)
- GATA1 (GATA binding protein 1)
- RIT1 (Ras like without CAAX 1)
- PTPN11 (protein tyrosine phosphatase non-receptor type 11)
- A2ML1 (alpha-2-macroglobulin like 1)
- RRAS (RAS related)
- KRAS (KRas proto-oncogene, GTPase)
- SOS2 (SOS Ras/Rho guanine nucleotide exchange factor 2)
- RASA2 (RAS p21 protein activator 2)
- SOS1 (SOS Ras/Rac guanine nucleotide exchange factor 1)
- RAF1 (Raf-1 proto-oncogene, serine/threonine kinase)
- BRAF (B-Raf proto-oncogene, serine/threonine kinase)
- NRAS (NRAS proto-oncogene, GTPase)
- LZTR1 (leucine zipper like post translational regulator 1)
